bundle of His cell to Purkinje myocyte communication
Homo sapiens, Gene Ontology annotations

The process that mediates interactions between a bundle of His cell and its surroundings that contributes to the process of the bundle of His cell communicating with a Purkinje myocyte in cardiac conduction. Encompasses interactions such as signaling or attachment between one cell and another cell, between a cell and an extracellular matrix, or between a cell and any other aspect of its environment.

Identifier: GO:0086069
Synonyms: bundle of His cardiac muscle cell to Purkinje myocyte communication; ventricular conduction system cell to cell communication
Parent terms: is a cell communication involved in cardiac conduction
Child terms with annotated genes: bundle of His cell to Purkinje myocyte signaling (5); bundle of His cell to Purkinje myocyte communication by electrical coupling (2); bundle of His cell-Purkinje myocyte adhesion involved in cell communication (6)
Aspect: biological process
Evidence codes: IMP mutant phenotype

Genes annotated directly (1):
- TNNI3K (TNNI3 interacting kinase): involved in, IMP PMID:23236294

Further genes annotated to more specific terms (13):
SCN10A, TBX5, PKP2, GJA5, DSG2, JUP, CTNNA3, TRPM4, KCNA5, CACNA2D1, DSP, SCN5A, DSC2
